Gene list: Tioconazole
Species: Homo sapiens
Database: Harmonizome dataset HMDB Metabolites of Enzymes
Link: http://www.hmdb.ca/metabolites/HMDB15142
Set type: metabolite
Association: protein-metabolite associations by manual literature curation
Measurement: association by literature curation

Genes (8):
CYP2C8, CYP19A1, CYP3A4, CYP1A2, CYP2E1, CYP2C9, CYP51A1, CYP2C19
